# Dihydro-beta-Erythroidine

Organism: Homo sapiens
Source: Harmonizome dataset CTD Gene-Chemical Interactions
Set type: chemical
Association: gene-chemical associations by manual literature curation
Measurement: association by literature curation

An organic heterotetracyclic compound resulting from the partial hydrogenation of the 1,3-diene moiety of beta-erythroidine to give the corresponding 2-ene. (Chemical Entities of Biological Interest Ontology, CHEBI_34705)

Genes (9):
CHRNA7 CHRNA4 CDK4 AKT1 CHRNA3 CHRNB4 CXCR4 CHRNB2 SLC6A3

Link: http://ctdbase.org/detail.go?type=chem&acc=D004079
